Fzd5
Mus musculus, miEAA, NPInter mature

microRNAs (34):
- mmu-miR-126a-5p
- mmu-miR-183-3p
- mmu-miR-194-5p
- mmu-miR-1b-5p
- mmu-miR-216b-5p
- mmu-miR-297a-3p
- mmu-miR-297b-3p
- mmu-miR-297c-3p
- mmu-miR-322-3p
- mmu-miR-326-3p
- mmu-miR-329-3p
- mmu-miR-330-3p
- mmu-miR-344d-3p
- mmu-miR-344e-3p
- mmu-miR-362-3p
- mmu-miR-369-3p
- mmu-miR-374b-3p
- mmu-miR-410-3p
- mmu-miR-466a-3p
- mmu-miR-466b-3p
- mmu-miR-466c-3p
- mmu-miR-466d-3p
- mmu-miR-466e-3p
- mmu-miR-466f-3p
- mmu-miR-466i-3p
- mmu-miR-467a-3p
- mmu-miR-467b-3p
- mmu-miR-467d-3p
- mmu-miR-467e-3p
- mmu-miR-467f
- mmu-miR-467g
- mmu-miR-669f-3p
- mmu-miR-669m-3p
- mmu-miR-683
